abnormal DNA methylation during gametogenesis
Mus musculus, Mouse Genome Informatics, Mammalian Phenotype annotations of single-gene genotypes

any anomaly of the covalent transfer of a methyl group to C-5 of cytosine during gamete generation, when DNA methylation patterns are established

Identifier: MP:0008878
Synonyms: abnormal de novo DNA methylation
Parent terms: is a abnormal gametogenesis; is a abnormal DNA methylation

Genes whose perturbation gives this phenotype (12):
- Dnmt3a (DNA methyltransferase 3A): Dnmt3a<em1Hsas>/Dnmt3a<em1Hsas> PMID:37527244
- Mov10l1 (Mov10 like RISC complex RNA helicase 1): Mov10l1<tm1.2Jw>/Mov10l1<tm1.2Jw> PMID:20534472
- Asz1 (ankyrin repeat, SAM and basic leucine zipper domain containing 1): Asz1<tm1Zuk>/Asz1<tm1Zuk> PMID:19730684
- Pld6 (phospholipase D family member 6): Pld6<tm1.1Hsas>/Pld6<tm1.1Hsas> PMID:21397847
- Tdrd9 (tudor domain containing 9): Tdrd9<tm1.1Chum>/Tdrd9<tm1.1Chum> PMID:20059948
- Dnmt3l (DNA methyltransferase 3-like): Dnmt3l<em1Hsas>/Dnmt3l<em1Hsas> PMID:38627502
- Mael (maelstrom spermatogenic transposon silencer): Mael<tm1Bort>/Mael<tm1Bort> PMID:18694567
- Dnmt3c (DNA methyltransferase 3C): Dnmt3c<rahu>/Dnmt3c<rahu> PMID:28854222
- Prdm9 (PR domain containing 9): Prdm9<em2Kpgn>/Prdm9<em2Kpgn> PMID:33097538
- Gpat2 (glycerol-3-phosphate acyltransferase 2, mitochondrial): Gpat2<tm1.1Nkn>/Gpat2<tm1.1Nkn> PMID:30951587
- Spocd1 (SPOC domain containing 1): Spocd1<em1Doca>/Spocd1<em1Doca> PMID:32674113
- Fanci (Fanconi anemia, complementation group I): Fanci<em2Szh>/Fanci<em2Szh> PMID:34373449
